Organism: Homo sapiens
Source: Probes & Drugs

Targets (4):
- MME (membrane metalloendopeptidase): inhibitor; biochemical pActivity 7.52
- NPTXR (neuronal pentraxin receptor): biochemical pActivity 7.52
- ECE1 (endothelin converting enzyme 1): biochemical pActivity 5.92; cellular pActivity 5.92
- LASB: biochemical pActivity 7.24

Compound: PHOSPHORAMIDON
